Organism: Homo sapiens
Source: Harmonizome dataset HuGE Navigator Gene-Phenotype Associations
Set type: phenotype
Association: gene-phenotype associations by automated GWAS curation
Measurement: genetic association by text-mining

Genes (99):
- LOC100506023
- IL17A (interleukin 17A)
- IFNG (interferon gamma)
- KIR2DL2 (killer cell immunoglobulin like receptor, two Ig domains and long cytoplasmic tail 2)
- MBL2 (mannose binding lectin 2)
- IL1R1 (interleukin 1 receptor type 1)
- IGKC (immunoglobulin kappa constant)
- PHIP (PHIP subunit of CUL4-Ring ligase complex)
- HLA-DPB1 (major histocompatibility complex, class II, DP beta 1)
- KIR2DS4 (killer cell immunoglobulin like receptor, two Ig domains and short cytoplasmic tail 4 (gene/pseudogene))
- IRF5 (interferon regulatory factor 5)
- CHRM3 (cholinergic receptor muscarinic 3)
- HLA-DQB1 (major histocompatibility complex, class II, DQ beta 1)
- FASLG (Fas ligand)
- TNIP1 (TNFAIP3 interacting protein 1)
- IKBKE (inhibitor of nuclear factor kappa B kinase subunit epsilon)
- ICA1 (islet cell autoantigen 1)
- HLA-B (major histocompatibility complex, class I, B)
- HLA-C (major histocompatibility complex, class I, C)
- CTLA4 (cytotoxic T-lymphocyte associated protein 4)
- CCR7 (C-C motif chemokine receptor 7)
- TGFB1 (transforming growth factor beta 1)
- IL21 (interleukin 21)
- HLA-DRB1 (major histocompatibility complex, class II, DR beta 1)
- IL13 (interleukin 13)
- FCGR2A (Fc gamma receptor IIa)
- KIR2DS1 (killer cell immunoglobulin like receptor, two Ig domains and short cytoplasmic tail 1)
- BANK1 (B cell scaffold protein with ankyrin repeats 1)
- LILRA3 (leukocyte immunoglobulin like receptor A3)
- KIR2DL1 (killer cell immunoglobulin like receptor, two Ig domains and long cytoplasmic tail 1)
- FCGR3A (Fc gamma receptor IIIa)
- IGK (immunoglobulin kappa locus)
- IL23R (interleukin 23 receptor)
- PTPN22 (protein tyrosine phosphatase non-receptor type 22)
- PRDM1 (PR/SET domain 1)
- HLA-DRB5 (major histocompatibility complex, class II, DR beta 5)
- TNFSF13B (TNF superfamily member 13b)
- BTLA (B and T lymphocyte associated)
- TRB (T cell receptor beta locus)
- KIR3DL1 (killer cell immunoglobulin like receptor, three Ig domains and long cytoplasmic tail 1)
- TRIM21 (tripartite motif containing 21)
- KIR3DS1 (killer cell immunoglobulin like receptor, three Ig domains and short cytoplasmic tail 1)
- NFKB1 (nuclear factor kappa B subunit 1)
- NCR3 (natural cytotoxicity triggering receptor 3)
- MYD88 (MYD88 innate immune signal transduction adaptor)
- AICDA (activation induced cytidine deaminase)
- IRAK1BP1 (interleukin 1 receptor associated kinase 1 binding protein 1)
- SLC25A40 (solute carrier family 25 member 40)
- CCL3L1 (C-C motif chemokine ligand 3 like 1)
- IL1B (interleukin 1 beta)
- IL2 (interleukin 2)
- TNF (tumor necrosis factor)
- DGKQ (diacylglycerol kinase theta)
- EBF1 (EBF transcription factor 1)
- IL4 (interleukin 4)
- KIR2DL3 (killer cell immunoglobulin like receptor, two Ig domains and long cytoplasmic tail 3)
- ARHGAP45 (Rho GTPase activating protein 45)
- GSTM1 (glutathione S-transferase mu 1)
- TRBV16 (T cell receptor beta variable 16)
- TNFAIP3 (TNF alpha induced protein 3)
- CHUK (component of inhibitor of nuclear factor kappa B kinase complex)
- HLA-A (major histocompatibility complex, class I, A)
- CCL11 (C-C motif chemokine ligand 11)
- IL6 (interleukin 6)
- FAM167A (family with sequence similarity 167 member A)
- IGHG1 (immunoglobulin heavy constant gamma 1 (G1m marker))
- DDX6 (DEAD-box helicase 6)
- CCR5 (C-C motif chemokine receptor 5)
- BAK1 (BCL2 antagonist/killer 1)
- KIR2DS5 (killer cell immunoglobulin like receptor, two Ig domains and short cytoplasmic tail 5)
- MMP9 (matrix metallopeptidase 9)
- KIR2DS3 (killer cell immunoglobulin like receptor, two Ig domains and short cytoplasmic tail 3)
- GSTT1 (glutathione S-transferase theta 1)
- TREX1 (three prime repair exonuclease 1)
- BLK (BLK proto-oncogene, Src family tyrosine kinase)
- CARD8 (caspase recruitment domain family member 8)
- CXCR5 (C-X-C motif chemokine receptor 5)
- PKN1 (protein kinase N1)
- APOE (apolipoprotein E)
- LTA (lymphotoxin alpha)
- FAS (Fas cell surface death receptor)
- FCGR3B (Fc gamma receptor IIIb)
- TNPO3 (transportin 3)
- PTTG1 (PTTG1 regulator of sister chromatid separation, securin)
- FLNB (filamin B)
- IL12A (interleukin 12A)
- LTB (lymphotoxin beta)
- ABCA7 (ATP binding cassette subfamily A member 7)
- IL10 (interleukin 10)
- BCL2 (BCL2 apoptosis regulator)
- HLA-DQA1 (major histocompatibility complex, class II, DQ alpha 1)
- STAT4 (signal transducer and activator of transcription 4)
- NFKBIL1 (NFKB inhibitor like 1)
- TNFSF4 (TNF superfamily member 4)
- TANK (TRAF family member associated NFKB activator)
- GTF2I (general transcription factor IIi)
- DNASE1 (deoxyribonuclease 1)
- GTF2IRD1 (GTF2I repeat domain containing 1)
- ITSN2 (intersectin 2)

Set: Sjogren's Syndrome
A hypersensitivity reaction type II disease that involves attack of immune cells which destroy the exocrine glands that produce tears and saliva. (Human Disease Ontology, DOID_12894)
